Organism: Mus musculus
Source: Alliance of Genome Resources curated wild-type expression
Aspect: anatomical structure
Further genes annotated only to more specific terms: 372

Genes expressed here (6):
- Cdh1 (cadherin 1): (TS25, immunohistochemistry) PMID:23920106; (TS25, immunohistochemistry) PMID:21905163; 2 more
- Krt19 (keratin 19): (TS24, RT-PCR) PMID:20410206
- Nkx3-1 (NK3 homeobox 1): (TS22, RNA in situ) PMID:10215624
- Sulf1 (sulfatase 1): (TS24, RT-PCR) PMID:20410206
- Uchl1 (ubiquitin carboxy-terminal hydrolase L1): (TS22, knock-in reporter) PMID:24123561
- Vim (vimentin): (TS24, RT-PCR) PMID:20410206

Structure: lower urogenital tract epithelium
Identifier: EMAPA:38155
Parent terms: part of lower urogenital tract
Child terms with annotated genes: female lower urogenital tract epithelium (208); male lower urogenital tract epithelium (260)
